regulation of interleukin-2 production
Homo sapiens, Harmonizome dataset GO Biological Process Annotations 2025

Any process that modulates the frequency, rate, or extent of interleukin-2 production. (Gene Ontology, GO_0032663)

Link: http://amigo.geneontology.org/amigo/term/GO:0032663
Set type: biological process
Association: gene-biological process associations from curated gene annotations
Measurement: association by literature curation

Genes (51):
ANXA1, CARD11, CCR2, CD28, CD34, CD4, CD80, CD86, CLEC7A, CR1, DEFB124, EZR, FOXP3, GBP1, GLMN, GPR174, HAVCR2, HDAC7, HOMER2, HOMER3, IL17F, IL1A, IL1B, IRF4, KAT5,
LAPTM5, LILRB4, MALT1, MAP3K7, NAV3, PDE4B, PDE4D, PLCG2, PPY, PRKCA, PRKD2, PRNP, PTPRC, RPS3, RUNX1, SFTPD, SPTBN1, STOML2, TANK, TBX21, TNFAIP3, TRAF6, TRIM27, VSIG4, XCL1,
ZFP36
